Transcription factor: ZNF81 (zinc finger protein 81)
Species: Homo sapiens
Database: ChEA3 tissue library, other lower GI
Content: genes co-expressed with the factor in samples of this tissue

Co-expressed genes (300):
PIAS2, CLOCK, CHML, MON2, TRIP11, XPO4, PTPN4, ZNF254, NCBP1, MED13, ZNF638, LRP6, QSER1, ZNF484, AKAP11, RC3H1, USP37, TMEM106B, PUS7L, MKLN1, UBR3, ATF2, HACE1, PHC3, UBR1,
PCNX4, FER, RANBP2, ATM, ATF7IP, ZMYM2, LTN1, LATS1, ATRX, TRIM33, USP45, DDHD1, RLIM, BRWD1, NF1, USP34, RASA1, KANSL1L, FBXL4, CHD1, PRDM5, MATR3, NHLRC2, ZNF148, ZNF594,
MIB1, ZNF480, PPIP5K2, DIS3, PDS5A, ZNF510, IPO11, MCM9, ICE2, AFF4, TASOR2, SNX13, PHF20L1, ZFX, ZYG11B, ZNF736, PIK3C3, AQR, ZNF644, UBE3A, ZNF780B, ZNF678, PLEKHA8, ASB4, ALG10B,
ARID2, SP3, EPC2, ZNF441, DZIP3, SMAD5, ZMYM4, RICTOR, NPAT, ATAD2B, ZNF780A, PCM1, HECTD1, KLHL11, ZNF451, RIF1, TET2, AC000367.1, TRIM23, MRPS30, BRAF, LECT2, TENT2, RAB3GAP2, RNF138,
PTEN, TPP2, EIF2AK2, ZNF782, ZFYVE9, MAP3K1, WDR41, ATR, PTAR1, UGGT2, CAPS2, RSPRY1, CAMSAP2, TOGARAM1, ZNF37A, MARCHF7, PIK3C2A, ZBTB44, FRS2, CDH12P2, TTC3, ERCC6, CRYZP1, SKIC3, GGNBP1,
ZNF280D, ZBTB37, TAS2R64P, PRKD3, STAG1, ZNF207, ZBED6, RNF169, ZBTB41, BRWD3, KLHL7, AEBP2, TAS2R15P, ZBTB11, WDR36, SMCHD1, ZNF17, MAP3K7, ZZZ3, TAS2R14, NAA25, TECRL, CPLANE1, GTF3C3, TEX35,
RP11-536C10.3, KATNAL1, DYNC2H1, SMAD4, LNPEP, CEP120, ERCC6L2, OR11A1, HCFC2, RBM12B, ZPBP2, SOS1, TOP2B, PSME4, ATP7A, ZNF12, TNKS, AC002400.1, RBM26, BRD10, FNIP1, SCFD1, SMARCAD1, TRAPPC11, TASOR,
RP11-749H20.3, FANCM, AHCTF1, NFAT5, ZFYVE16, ZC3H11A, G2E3, UBA6, SMC6, MTAP, TMED8, VWA8, APLF, ASH1L, HAUS6, CAPN7, ACAP2, AP000866.1, WDR7, ARIH1, FGD6, TRPM7, DGKH, DICER1, ICE1,
OSBPL8, PFN1P2, NEDD1, ZFP28, RPRD1A, ZNF260, HTRA4, PRMT3, MED23, TRAPPC3L, MGA, VPS54, SENP6, SLC35A5, COG5, CACUL1, ATP11C, NIPBL, ZNF721, RAD51B, MFAP3, TOPBP1, RALGAPA1, MPHOSPH9, ANGEL2,
RYK, DELEC1, NIN, TCF12, PGBD2, KIAA0825, MAP3K2, ZDHHC21, STXBP4, SPAG9, SPRED1, GUF1, RFX7, RC3H2, RLF, AC092881.1, RELCH, GPATCH2L, PHIP, TRIP12, KTN1, RBM27, LIN54, RB1CC1, MIA3,
PDE7A, ZNF621, PIGN, ZNF45, YTHDC2, BBS9, ARL5A, PPM1D, ZNF75D, ITPR2, MAPK8, BLTP3B, ZNF709, PTPRG, FBXO30, ZNF107, DLG1, G3BP1, TAF2, PTBP2, PPP6R3, ZNF286A, RP11-453N18.1, NUP58, TPRXL,
MEX3C, IDE, ZNF800, RO60, DNAJB14, CH17-64J14.4, RBM12, TPR, GPR180, SCAF11, SESN3, MRPL42, MAP4K3, NUP160, TRMT5, AC073052.1, ZNF354C, RP11-568G11.4, JMJD1C, ZNF654, ZNF84, WWC2, ZNF627, CHM, NUDT13
